phosphatidylinositol-3,5-bisphosphate 5-phosphatase activity
Bos taurus, Gene Ontology annotations

Catalysis of the reaction: a 1,2-diacyl-sn-glycero-3-phospho-(1D-myo-inositol-3,5-bisphosphate) + H2O = a 1,2-diacyl-sn-glycero-3-phospho-(1D-myo-inositol-3-phosphate) + phosphate.

Identifier: GO:0043813
Synonyms: phosphatidylinositol 3,5-bisphosphate 5-phosphatase activity
Parent terms: is a phosphatidylinositol phosphate 5-phosphatase activity; is a phosphatidylinositol-3,5-bisphosphate phosphatase activity
Aspect: molecular function
Evidence codes: IEA electronic annotation

Genes annotated directly (1):
- FIG4 (FIG4 phosphoinositide 5-phosphatase): enables, IEA
